Organism: Gallus gallus
Source: Gene Ontology annotations
Aspect: biological process
Evidence codes: IEA electronic annotation

Genes annotated directly (1):
- PARK7 (Parkinsonism associated deglycase): involved in, IEA

GO term: negative regulation of protein K48-linked deubiquitination
Any process that stops, prevents or reduces the frequency, rate or extent of protein K48-linked deubiquitination.
Identifier: GO:1903094
Synonyms: down regulation of protein K48-linked deubiquitination; down-regulation of protein K48-linked deubiquitination; downregulation of protein K48-linked deubiquitination
Parent terms: is a negative regulation of protein deubiquitination; is a regulation of protein K48-linked deubiquitination
Regulates: negatively regulates protein K48-linked deubiquitination
